Organism: Homo sapiens
Source: Rat Genome Database disease ontology annotations
Evidence codes: IAGP association of genotype and phenotype

Genes annotated directly (4):
- FBN1 (fibrillin 1): IAGP from ClinVar PMID:25741868
- LINC01082 (long independently transcribed non-coding RNA 1082): IAGP from ClinVar
- GCK (glucokinase): IAGP from ClinVar PMID:12050210
- FOXF1 (forkhead box F1): IAGP from ClinVar PMID:25741868

Disease: pulmonary valve insufficiency
A pulmonary valve disease that occurs when the pulmonary valve is not strong enough to prevent backflow into the right ventricle. If it is secondary to pulmonary hypertension it is referred to as a Graham Steell murmur.
Identifier: DOID:14265
Synonyms: pulmonary incompetence; pulmonary incompetence, non-rheumatic; pulmonary insufficiency following trauma and surgery; pulmonary regurg.; pulmonary regurgitation; pulmonary valve incompetence
Parent terms: is a pulmonary valve disease
